Organism: Mus musculus
Source: TFLink, small-scale evidence

Targets (10):
- Bbc3 (BCL2 binding component 3): chromatin immunoprecipitation assay, inferred by curator [GTRD, TRRUST]; PMID 29087512, 27924024, 21339993, 24998847
- Cdh1 (cadherin 1): inferred by curator [TRRUST]; PMID 19288218, 21470622, 19448627, 15790452, 18794357, 29087512 and 1 more
- Cdx2 (caudal type homeobox 2): inferred by curator [TRRUST]; PMID 29087512, 17599044
- Col2a1 (collagen, type II, alpha 1): chromatin immunoprecipitation assay, inferred by curator [GTRD, TRRUST]; PMID 12917416, 29087512, 27924024
- Ctnnb1 (catenin beta 1): inferred by curator [TRRUST]; PMID 29087512, 15790452
- Dsg2 (desmoglein 2): inferred by curator [TRRUST]; PMID 29087512, 15790452
- H19 (H19, imprinted maternally expressed transcript): inferred by curator [TRRUST]; PMID 24703882, 29087512
- Lpar2 (lysophosphatidic acid receptor 2): inferred by curator [TRRUST]; PMID 17671192, 29087512
- Ocln (occludin): inferred by curator [TRRUST]; PMID 29087512, 15790452
- Tjp1 (tight junction protein 1): inferred by curator [TRRUST]; PMID 29087512, 15790452

Transcription factor: Snai2 (snail family zinc finger 2)
